late meiotic recombination nodule assembly (GO:0042140)
Mus musculus, miEAA, GO Annotations indirect mature

microRNAs (13):
mmu-miR-1b-3p, mmu-miR-212-5p, mmu-miR-1930-5p, mmu-miR-3091-3p, mmu-miR-1894-5p, mmu-miR-692, mmu-miR-337-3p, mmu-miR-3961, mmu-miR-1251-5p, mmu-miR-296-3p, mmu-miR-3108-5p, mmu-miR-136-5p, mmu-miR-2861
